transverse antennal lobe tract projection neuron
Drosophila melanogaster, Alliance of Genome Resources curated wild-type expression

Projection neuron that fasciculates with the transverse antennal lobe tract of the adult brain. Tanaka et al. (2012) defined four groups, either having cell bodies in the lateral part of the cell body rind of the AL, or in the posterior rind of the brain.

Identifier: FBbt:00100225
Synonyms: AL-tPN; imACT PN; inner-middle ACT projection neuron; inner-middle antenno-cerebral tract projection neuron; m-mlAPT projection neuron; medial-mediolateral antenno-protocerebral tract projection neuron
Parent terms: is a adult antennal lobe projection neuron
Child terms with annotated genes: transverse antennal lobe tract 2 projection neuron 1 (1)

Genes expressed here (1):
- ptc (patched): (adult stage, in situ reporter) PMID:18395827; (adult stage, in situ reporter)
